# TCF12

Organism: Homo sapiens
Source: Harmonizome dataset JASPAR Predicted Human Transcription Factor Targets 2025
Set type: transcription factor
Association: target gene-transcription factor associations predicted using known transcription factor binding site motifs
Measurement: association by computational motif search

transcription factor 12. The protein encoded by this gene is a member of the basic helix-loop-helix (bHLH) E-protein family that recognizes the consensus binding site (E-box) CANNTG. This encoded protein is expressed in many tissues, among them skeletal muscle, thymus, B- and T-cells, and may participate in regulating lineage-specific gene expression through the formation of heterodimers with other bHLH E-proteins. Several alternatively spliced transcript variants of this gene have been described, but the full-length nature of some of these variants has not been determined. [provided by RefSeq, Jul 2008] (NCBI Entrez Gene Database, 6938)

Genes (2500):
H3C7, TFDP1, VDR, P2RY8, GTPBP6, KRTAP10-11, RFX2, PRKAR1B, TSPY10, PRR20E, KRTAP5-11, EPPK1, CHD9NB, FZR1, MOCOS, MROH6, EDF1, ANXA8L1, CCDC166, CENPS-CORT, UBL4A, FAM9A, LYNX1, SRMS, H2AC11,
SCGB1C2, TRPV3, GLIS2, PDE4C, ITM2C, SLC6A20, CLCF1, CHD6, SEMA5A, CNKSR3, SFTPC, SFTPA2, KLHDC3, ASMTL, H4C15, TFR2, SCARA5, ASTL, TGFBRAP1, MCTP1, KCNJ11, SLURP1, KRT3, SOCS1, COBL,
GALNT18, SCGB1D1, ECI1, DAND5, TEF, PTTG1IP, POFUT2, ENO1, P2RX5, LYNX1-SLURP2, TSTD1, DPEP2, KCNG2, DDN, CTAG1B, PPP1R9B, SPNS1, PROC, TRIM6-TRIM34, GKN1, KRT13, LDHAL6A, SOWAHB, DCDC2C, TACR1,
CDH15, C2CD2, LY6D, SCYGR7, EGFL7, GPR179, USP48, SLC38A1, ZNF835, ZNF667, ATP2B4, STK39, SEC14L2, IL3, NME3, OBSL1, LMBR1, TNFRSF14, CORIN, TAPBPL, C1QL1, C1QL3, EPHA6, TTC6, CFAP298-TCP10L,
PLXNB3, TERT, ZCCHC2, KRTAP10-10, DDTL, NOA1, POLR2B, RNF14, ZP4, SAP25, COL4A3, COL9A2, GOLGA6L22, RGS9BP, RAD21L1, WNT3A, ASPH, RAB40B, EIF4G2, PABPC1L2B, POTEF, TPGS1, USP4, CTAG2, LGI3,
CADPS, TNFRSF18, UQCC2, SLC9D1, SACK1H, DHRSX, LRRC26, CALY, POMGNT2, SEC14L3, QRICH2, LCN10, KYAT1, KCNH8, TEX28, TKTL1, WFDC1, TMEM184A, ENTHD1, TIMCC, RHPN2, FYB2, PRKCSH, REPS1, MARCHF9,
MRPL14, FXYD7, EIF2AK2, GOLT1A, APOA5, GPM6B, GPS1, LILRA6, DGCR6L, USP9Y, ZFR2, CYP2W1, TOLLIP, LY6L, SLC6A4, SLC1A6, DACT2, PLIN5, SACK1E, TELO2, PYGM, KRT78, MAP3K9, IQCN, ACP6,
EPX, LMO1, ANKRD44, NPAP1, PF4V1, CFAP298, GUCA1ANB-GUCA1A, YDJC, PRTN3, RHOD, PPP1R13B, LOXHD1, SMIM44, KIF12, ACTL7A, TMSB15C, FBXL15, KRT76, EBNA1BP2, APOBEC3D, PML, TBC1D28, GPNMB, INMT, UCMA,
BCL2L12, GOLGA6L25, TMEM204, UBE2L3, SNRPD2, MAP2K2, MORN1, EPB41L4B, LRRC8E, COL18A1, SUSD2, OTOP1, ANHX, KDM6B, H2BC4, ABCC4, DPEP3, QDPR, FAM25G, DDX28, PCDH8, DCUN1D2, EEF1AKMT4-ECE2, KRT18, NHLRC1,
CAPN10, CHMP4B, PRDX5, ZNF160, NR0B1, ARHGAP22, LMNTD2, NBPF10, RIMBP3C, ANKRD13B, GRK6, LHFPL3, SOHLH1, FLII, RARRES2, TLX2, MEOX1, TOM1L2, SCO2, PIWIL3, FBXO44, FXYD2, C1QTNF1, UBTD1, LZTS1,
ERLN, KLHL30, NSFL1C, NDUFB8, KRTAP9-7, TMEM213, CYP3A7-CYP3A51P, GRIFIN, DHX58, ARC, SLC7A4, GDE1, SLC22A2, KRTAP5-2, BOD1L2, BEAN1, TMED4, RAB6B, RAB11FIP1, FOXI3, BTBD6, EVPLL, SH3GLB2, PRSS50, ZNF319,
HDDC3, PLCXD1, PSIP1, KCNB1, NOXA1, SCYGR5, GNB1, CST3, DOCK11, PWWP2A, ARID3A, DSCAM, SEL1L3, FAM236C, SLC52A3, ILDR1, CBFA2T3, PRR36, ST20-MTHFS, OXTR, KRTAP5-7, NANOS1, FLT3LG, CCDC106, JAKMIP3,
HMMR, ABCA3, NPY4R2, CRACR2B, NPIPA6, LRRC45, UXS1, ARHGAP20, ENTPD6, FYCO1, MAPRE2, ISYNA1, FBP1, FAM184B, GNB1L, RTL10, ZNF367, TPSG1, REXO2, PRODH, MCCC1, SLC25A37, SNAPC2, SLC24A4, ARTN,
TPST1, NTNG2, SCYGR8, PLXNB1, BUB1B-PAK6, FPR2, PRDM4, TMEM114, MAN2C1, FAM90A26, SPSB3, RASD1, SPTBN5, NFE2L2, CSRP1, SCAP, SFTPB, GGACT, KCTD11, KCNH3, FHL2, NRAS, SMIM1, GPR37L1, DDX18,
DNER, LOC102724428, GOLGA8B, NPM3, NPM2, FADS6, TAS1R3, GJA4, POLK, INSL3, IL2RB, WFIKKN1, FBXL8, DGAT1, SEMA3G, SLC9A7, GAL3ST3, STOML1, AWAT2, MAMDC4, PIM2, IPO9, PRPS1L1, COL4A4, LOC107987479,
CAPN8, UNC93B1, ECHS1, TMEM201, HMX3, NBPF1, NEFL, TRIM3, ERG28, GPR68, DYNC2I1, DLL1, LRIG1, RNF212, CLTCL1, MDK, GSC, VPS26C, IL3RA, CASTOR1, SLC47A1, ZBED1, ESRP1, HRAS, FANCC,
OTOS, ZNF593OS, PFKFB4, ANKS6, TARBP1, TGFBR3L, SMG5, TMEM79, GDNF, TMT1B, RENBP, SFTPD, EPS15, CASKIN1, TMED1, SLC25A6, ARHGEF39, FSCN3, CD300LF, ATPAF1, JTB, ACVR1C, G0S2, ITGAL, DSC3,
SLC26A6, ATOSB, TRIM47, MYZAP, PDIA2, HES5, RIN1, RBBP8NL, PLAG1, NLRC5, TEDC1, SIGLEC8, SH3BP2, ARHGAP23, H3C13, PRDM12, SMARCB1, SLC18A2, ETF1, RIMBP3, SPIN2B, SBDS, SOAT1, SLC1A7, DRC3,
ARF3, CCDC154, LRRC47, ADIRF, MAD2L2, SLC49A3, MEGF6, LHX9, SLC2A8, BICD2, ALK, KNCN, LCK, TEDC2, H2AB2, BOLA2B, OSBPL7, KRT80, BCL11B, SEMA6B, FAM20C, SIGLEC14, EMID1, CREB3L2, AKR1D1,
MPC1L, MPZ, MYCL, MICALL2, TREM2, RRAGD, HLA-DQB2, FTCD, CD8B2, HYOU1, ACTL7B, MPO, TUBB, APOBR, FOXN1, LDLRAD1, SC5D, KRTAP9-2, KRTAP9-9, CLUL1, CERS3, KRTAP9-4, MIF4GD, MAB21L4, CSTB,
MORN3, SLC4A1, CEP131, BRF1, CST4, LGALS9C, TIMM13, CGREF1, ADAMTS18, MRPL30, RETREG1, JAG2, NPPB, SCARF1, FBXL20, EXD3, PNMA6F, ACD, SPTB, SPDYE1, TNFRSF13B, CDK10, PNKD, HYAL3, NAA80,
SSH3, ANGPT4, FOSL1, GINS1, SAC3D1, JUP, SLC29A2, SAPCD2, CYP4B1, C1R, TRAP1, KRTAP10-8, TMEM52, PAIP1, TMEM238L, APOBEC3G, PLD6, CABP7, IGFN1, H2BK1, KRTAP9-3, SLC47A2, JRK, GIT2, MOGAT3,
SF3B2, ZNF324, SLC48A1, APOL2, PRICKLE1, CCDC93, CLDN3, ARL8A, PIK3AP1, ICMT, SCN9A, SLC75A1, LRP11, PIAS4, DCLK3, TENT5B, MBD1, TRABD, GGT1, AIFM2, NPDC1, ZNF555, NKAIN4, ARFGAP1, YBX2,
CLTB, CIRBP, PITPNB, PARP1, MRPS34, SYNJ2, SLC46A1, WDR27, STAB1, DNAJC5, SLC25A1, NOM1, SPPL3, PATZ1, CTSD, KCNK17, DET1, MAZ, AKNAD1, CLCC1, CPT1A, ADAMTS16, RASGEF1A, UBTF, DCHS2,
RNASE1, MMP15, MICU2, MRPL40, AGPS, GRIPAP1, SBK1, CACNG5, ANKRD34B, AK3, AGXT, RPAIN, RRP7A, PABPN1L, TRPV6, RNASE12, SPDYE2B, SPDYE2, CABLES2, IMMP2L, GRN, GUCA2A, STMN1, GSAP, COLEC12,
SPA17, CSGALNACT1, SVIL, EPB41L3, TJP2, CLEC18C, ALDH3B1, GINS2, RRAGC, PROZ, AGA-DT, PROM1, CDH17, MIA3, DMBX1, PDF, TEX13B, BCL2L10, FGF22, ASB6, DMPK, FCN2, HSD17B4, COL6A2, KLK15,
PTGIR, TBC1D9B, FMNL3, TMEM238, TRIP6, RGS8, CARD9, BRICD5, TACSTD2, BEST1, SERF2, ARHGAP9, KPNA7, RLN2, SLC7A8, TARP, KRT5, FFAR3, TDRD5, IMP4, CEBPE, KRT85, PNPLA5, EIF3G, SCRIB,
MC5R, WFDC5, APOL4, MAGEC2, TMEM141, TCFL5, NOP56, CYTH1, VPS28, APBA1, DPY19L2, TRAM1, TBC1D24, OCIAD2, UBE2M, MMD, PLD5, CERK, ZBTB2, STXBP6, TCIRG1, RAP1GDS1, ITGB8, POLRMT, CYP51A1,
SNTA1, TALDO1, IRX1, TUBB4B, DACT3, GLP2R, GSG1L2, SPESP1, PPP3CA, APOC4, TMTC1, SAR1A, SLC1A2, TENT4A, NPY2R, MIIP, SFXN5, SHE, PTPMT1, CELF1, FRMD3, SLC7A5, PGM2, HOXA7, GAREM1,
PPM1B, LRRC34, KCNE3, RSPH3, MAN1C1, MYL9, AGAP9, KCNJ4, VPS26B, EIF3K, MAP4K1, AGAP5, SYTL2, KCTD1, COMTD1, ZNF470, HARS1, ADGRG3, STXBP5, ZNF592, ANXA11, PCBP1, MYO1E, TRPC4, SSRP1,
LTB4R, CIDEB, PLCG2, VAMP1, ARMCX5-GPRASP2, FAM174C, MLXIP, ZNF787, UROS, ADCY7, MATK, NGB, RICTOR, CCDC188, NTMT1, SUCLG2, MYBBP1A, RNF39, UNC13D, SH2B2, CENPM, SMIM45, LFNG, NRN1L, GRID1,
PDE6B, CABP5, PHPT1, PROP1, CLSTN1, CABP2, SSBP2, USP49, NADK2, TSPYL4, CRTAC1, EEF1D, INTS12, WDR38, VWF, KIF20B, POTEB3, ZIM2, PEG3, PLCB4, VAV2, FXYD5, ZC3HAV1L, ZKSCAN2, SCAI,
ARL4C, NATD1, OR10H1, LEPROT, TFAP2A, CCDC187, ZDHHC23, XRCC2, FAM110A, TTC9, NIBAN3, ADAMTS5, ANKRD37, UROD, SYCE1, PACSIN2, VPS16, MTA1, PPP6R2, GNG13, ELOF1, WDFY3, RNASEH1, NOTCH2NLB, VMO1,
AADAT, SLC41A2, KRT75, CYP8B1, GPHA2, OVOL1, ALS2CL, MYCBP2, FAM47E-STBD1, SLC15A3, AIRE, ACTG1, OPN1MW3, DRC4, APOE, FAM178B, TEX15, SSX2IP, ZNF395, CSP2, ZNF212, LLGL1, KDF1, HECA, RASA3,
PCDHA6, SIGLEC5, GALP, MMP28, CYP26B1, ENDOU, DDX4, ATG16L2, TNIP2, IL12A, BOLL, OR5C1, TMPRSS4, SEMA3B, NPLOC4, RNF126, SPMAP2, TWNK, SH2D3A, PNMA3, FAM168A, LGALS12, FOXB2, PSAPL1, ST8SIA2,
CFAP157, ATP8B1, OPLAH, CLIP1, KLHL35, LCN1, SLC38A8, KRT6A, CTAG1A, CD248, B4GAT1, SCARB1, KRT24, KLHL3, SOST, RARA, SAA2, SHANK2, VSTM1, TTC9B, ZDHHC18, SCN2B, ZNF70, MMP1, ZNF41,
MAFK, CEP170B, CYTH3, BATF3, ATP4B, TRIM10, RAB43, PRSS8, MUC4, SRSF1, FKRP, FBXO41, CTSE, SPAM1, PRAMEF19, POLR2J3, ATAT1, SH3BP5, FCRLB, NAPSA, SPATC1L, PTPRN, CD209, CST5, KRTAP9-1,
MFSD8, SLC12A7, MISP, FIGLA, IGFALS, PIRT, SCYGR1, TAC3, PPP1CB, XKR4, PRKACG, PTGER1, TLR5, HS3ST1, NEK10, NHSL1, TMC6, HECTD4, CEL, IL15RA, CENPVL2, DIRAS2, CRB3, DYRK1B, FBXO3,
MTMR7, TEX38, RCC2, CDCP1, SFXN4, HAGHL, TIMP2, NUBP2, NAPRT, RC3H1, ADARB2, SEMA4D, TEKT5, KRTAP9-8, PSMF1, CHLSN, RANBP1, TMPRSS9, LPIN1, DNMT3L, TMEM210, ANO9, ABHD12, KRT6B, NALCN,
USP36, GNAS, DEFB124, POLG2, CHI3L1, OPRK1, ASB2, TPM3, KRTAP3-1, CNGA4, FHIP1B, TPSD1, ITSN2, SLC23A3, ZP3, ECHDC3, RBL1, ZNF692, TMTC4, KCNH2, DPF3, THAP8, WDR62, ATP5F1B, FAM240C,
PACSIN1, BIN2, FAHD1, NCBP2L, LRRC14, RECQL4, LRRC8D, ANKMY1, PPP1R1B, ASB1, FTCDNL1, GJA3, LRATD2, HCN4, STX17, CD300C, SEC11A, TMX1, FBXO15, METAP1, ATL3, DEAF1, TMEM25, PIK3CB, ARNT2,
ATP6V0A1, DDX51, MTMR12, PHGR1, IGFBP3, KREMEN2, ROBO3, NSMCE4A, GCFC2, IQSEC2, ARHGAP30, KLHL26, TPCN2, SNX29, NTHL1, KCNV1, EME2, SNRPN, RAB4A, PLCH1, SPMIP10, DEF8, SNAPC4, PRPH2, CXCL16,
RSL1D1, CSNK2A2, MCRIP1, NANP, MPST, AURKAIP1, TMEM221, ATP8B3, TRPM3, TRMT61A, CES2, CIAO2B, MUC21, CD5, ZNF180, COX7A1, CTSH, DHH, IL4R, CD81, GNAT1, HPGD, TMEM182, SLC67A2, FAM89B,
MAFG, NSUN5, ECT2, UCHL5, GBX1, MIEF2, ST6GAL2, CPHXL, ISOC2, RBFOX2, FAHD2A, FAM167A, RAPGEF5, ABCC5, GAS2L2, TARS3, PHLDA3, IGSF3, RTN4RL2, FMO5, PVALEF, FOXRED2, DGKD, RHEB, ZG16,
SMARCD3, KRTAP12-3, D2HGDH, RTBDN, DAPL1, FAM237B, SIGLEC6, ZFAND4, TNFSF12-TNFSF13, SCNN1G, HIRIP3, INO80E, CHRNA4, LHB, ALPP, ABCB6, FIBCD1, PPP6R1, SLC22A16, ACAP3, KLRG2, ZNF165, CD96, H2BC17, ZFAND1,
KIF13B, TMEM253, CYB561, DSCAML1, ST6GALNAC2, ATP2C2, MYO5B, FOXA1, OR3A2, SLC51A, ZDHHC19, KLHL18, AK1, ACAP1, CPNE2, ARHGAP27, NHERF1, UNC13A, ORAI2, OR2A12, NODAL, GLI2, MFNG, IL34, STRBP,
CBY3, KBTBD3, ATG16L1, USP6NL, PCNX4, TREH, AKAP5, CIB3, GLRX2, KRT6C, GPR3, MPDU1, CST2, ROM1, SLC15A4, DAAM2-AS1, COL5A3, GDPD5, RIN3, TAFAZZIN, FGF17, C2CD4D, MMRN2, PSG8, EIF3CL,
RASSF2, TNFSF14, KCNA2, PRAP1, TECPR1, USP38, RBM47, S100A14, LHX6, FAM124B, TMEM89, PMPCB, PDCD11, ATP5MK, DBN1, DOCK2, RHOT2, PACC1, RLN1, LILRA5, S100A4, S100A3, CIMIP2A, UQCC3, TRPV2,
HNF1A, RERE, SPAG9, LEFTY2, HSPBP1, ELL3, CHURC1-FNTB, NBPF11, KRTAP12-2, TRAF5, SPSB1, MAP7D2, HERPUD1, LRRN4CL, IL10RA, PDZK1IP1, CIB4, GPR78, HRNR, PGLYRP4, MXRA8, UFC1, NUDCD2, SHOX, LAGE3,
EXOC8, LAPTM4A, PRPF8, RRM2B, SLC29A3, NXPH2, FGF11, ALKAL1, GATD1, AHI1, CERS1, ASPHD1, RBM14-RBM4, UNCX, POU3F1, FAM181B, APRT, TMUB1, KIF17, GET4, HMX2, TMEM130, DCAF8, ZNF260, DOCK9,
CFAP119, DYNLT2B, PCGF1, KATNB1, LPIN3, HRURF, BRD10, SIAH2, C8G, FBXW5, DOCK10, AOPEP, AJAP1, ZBTB18, NSMAF, IER2, STX10, ATXN1, RRP1B, KCTD12, RBPJL, SIK3, TREX2, SLC25A22, NDUFAF1,
ZIC2, MELTF, MIS18A, ADGRG6, ADSS1, SACK1C, ARMC2, TKT, LPAR1, PEAK3, ZNF250, IQSEC1, GRIN3A, HERC4, LARP4B, GSC2, STK25, PCYT2, BTC, RPS11, RAB23, UBE2Q1, SARS1, RHBDF2, BMP8B,
STRA6, TRPV4, SMAD9, ATP9B, LRRIQ4, RER1, CHCHD7, LRP12, GPR108, SLC66A2, DGKG, TRMT11, RET, PEMT, LPCAT1, IGF2, PLGRKT, KIF3C, ESPN, RAP1GAP2, MAP4, RSPH6A, DEFB1, MIURF, ARL17B,
ABCG4, MBLAC1, NIPSNAP1, CCN6, TRNP1, ACOT11, ARHGAP10, CCDC87, CCS, SAXO1, RRAGA, SYNGAP1, TAF10, MPC1, MESP1, PCED1A, COASY, NELL1, ZNF239, HIBCH, PER3, TMC2, TSLIG3C, MUSK, CALML5,
MAPDA, DSN1, SLC4A7, PSMA7, POLR1D, MTUS1, PLCD1, TIMM22, C1QTNF5, NPRL3, HNRNPD, RREB1, RITA1, INO80D, TENT5A, PLPP4, CLIP2, CEBPA, TTF2, SLC7A11, NEUROG1, CYRIA, CRH, TIGD2, FAM13A,
CSF3R, PRR14L, PKD2L1, MMACHC, HELZ, CYB5D2, RNF40, SRP9, CHRAC1, MASP2, ECEL1, CCZ1B, RHOC, CSNK1E, DLL4, POU2AF1, GGN, POLR3A, SH3BP1, HSPH1, PPP2R1B, PROSER3, HSPB6, CDKN2A, NFKBIL1,
EGR4, GLS2, CR1L, RPRML, ASAH2, CCDC169-SOHLH2, KCNQ4, GADD45GIP1, STAU1, MTA3, SNPH, RASGEF1C, KCNS2, ELL, DCXR, PHLDB1, TMEM215, TASP1, NSMCE3, NACC2, LITAFD, TULP1, CISD3, CLDN19, ADAMTS8,
HPCAL4, UBXN6, TCAP, NR4A3, FBXO33, UBR4, MTERF4, PLIN4, MUC2, NOTCH1, FZD9, EBF3, ITGA8, RUSC2, HUS1B, FGF9, FAXC, CTRB1, KRTAP10-4, UBALD1, DCUN1D5, ZFP57, MOB3A, COLEC11, S1PR4,
ZFPM1, MPP2, ABCC6, GFRA2, MOSPD1, KCNH4, MAPK3, MTCL1, SCRN2, ALYREF, TMCO4, RGS11, NUTM2D, NUTM2B, NUTM2A, MAPKAP1, HECTD3, SPDYE10, SOX1, FBLN7, NPRL2, CYB561D2, MIS12, BRSK2, IFITM5,
PALM3, CHADL, CRACDL, TEX29, KRT19, FAF1, CDKN2C, PICK1, SNX5, NADK, DBNDD1, SET, PKN2, RASGRP2, KRTAP16-1, MINDY4, CSF1R, LMAN2L, DTD1, FAT2, ADAMTS17, EVPL, CCDC39, MAST3, NARS1,
GPHRA, FUT7, HLCS, CISD1, PPARA, NPFF, LRP2, GSTM2, APPL1, ALG3, ANGPTL2, EEF1AKMT4, YIPF2, PRRT4, SLC35A2, PRKRA, CEACAM16, NCALD, TNFAIP2, PKD1L2, GNRH2, CLDN9, XIRP1, CDHR1, PXDN,
NLRC3, LPAR2, KLHL31, ADGRL1, RNF25, ITGA11, DHX36, SLC60A1, NOB1, CSDC2, ZNF652, SLC38A7, LYPD2, LDB3, MVP, OR9G4, SORCS3, ACTC1, SPMIP6, SH3BGRL3, TMEM175, GAK, SSTR2, IL11, MIEN1,
POTEG, DESI2, TIRAP, SPRN, CAMKK2, CELA3A, CNNM1, TEX13A, MYO1D, SHARPIN, KCNA3, RASSF7, CHIC2, ADIPOR1, FAM110C, EPS15L1, TMEM132D, SLURP2, KRT77, WDR97, PLA2G15, CCL15, DUSP13B, SMIM24, TMEM161A,
CYP2R1, CAMSAP3, COQ6, ADRA1A, TNNI3, SLX1A, SLX1B, MICOS10, ZMYM5, SLC22A17, IP6K2, VSX1, NPHP4, NPIPA8, MALL, SDF4, LYZL6, RNF4, NMUR1, CCNI2, TLR9, CHODL, PARP2, DUS2, VMA22,
PDZRN3, INS-IGF2, INS, SHD, VWA5B1, G3BP1, DUOXA2, RNF223, SLC6A3, SRARP, ELFN2, CBLN1, BAG1, RAMP3, HSPA14, MSANTD7, GNG10, RAB3A, PMEPA1, SPEG, POLR1A, LRRC8A, GPR39, STXBP1, RAB3IL1,
TTC24, ZBTB47, SELENOP, SYSRN, DCUN1D3, ERI2, SIRT7, SBK2, CHRM1, FAM216A, PTGR3, CD164L2, GARIN3, SOX3, MOSMO, GLYATL2, SLC12A3, AIPL1, LRFN3, PLA2G2A, PTX4, POM121, ASB13, SMIM47, VBP1,
HPCAL1, MYO1F, PSENEN, IL4, PRELID3A, TSNARE1, KLC4, ZBP1, CPNE1, ANP32E, CYSRT1, IPMK, HIF1AN, PRSS53, MCM7, TBC1D3G, DUT-AS1, TMEM132C, SGPP2, HMGCS1, SEC24D, TRIM32, VPS72, INF2, PLPP2,
CCER2, AAAS, FOLR2, CT45A8, DMKN, RGS14, TPTE2, OR6J1, SEPSECS, CSHL1, IRF5, EPHA1, MAP4K2, CDYL, ASIC4, SH2D3C, KLF18, SUPT20HL2, TNS1, RAPGEF1, PLA2G2F, KRTAP9-6, MUC6, INHBA, GPR143,
SHROOM2, MAP3K15, SIM2, AEBP1, MAP3K1, EPS8L1, NDUFAB1, CENPV, SLC7A1, STAU2, PLEKHD1, ADTRP, FUT2, AP2S1, PRRT3, PSMB11, RPLP2, TNFRSF10A, PDGFRL, TMEM184C, LONRF2, CYFIP1, SLC30A2, RASEF, FKBP10,
P3H4, RAB35, TM7SF2, OR2V1, PLEKHA2, GRTP1, NCMAP, MYH14, FNDC11, ZNF671, LIMS2, LRRC37A3, SIRAL2, ZNF782, FAAP100, NPC1, TERB1, FAM111B, KRTAP5-10, RTKN2, ARRDC5, MRGPRE, SLC25A41, RAX2, GPR35,
ZNF875, HEY2, PRDM2, ADAM12, KHDRBS2, NHLRC3, SFTPA1, ABHD18, KCNAB2, FRMPD1, SPATA25, CELA1, GHRH, MSANTD4, TIMM23, GPR75-ASB3, DDX55, MCM9, FBXO7, SNX4, PARP6, PPIL6, ZNF746, SLC22A23, HAGH,
CBR1, MIB1, FOXA2, MMP17, ABCB10, HEYL, PGAM5, FAM78A, PIP5K1B, OR6B3, NRTN, COX19, TSC2, CLEC2L, DICER1, TCERG1L, B4GALNT4, THSD8, KLK6, SACK1D, ZNF550, NOC4L, RNF103-CHMP3, LRRC7, RSPO1,
NTN5, RELA, LYSMD4, FA2H, LHX4, AMFR, MDP1, CAPN7, LATS2, CATSPERQ, TMEM245, TMEM117, CENPVL3, MT4, NDN, S100A12, OIP5, XRRA1, SPCS2, TRIOBP, PANK1, CES4A, MTHFSD, CYGB, SNAP25,
CCDC9, FBXO32, FGF8, FAM120B, SF1, MOK, ARMC7, CLEC18A, RNF145, ZMYM1, PHF10, FOXP1, AMT, BRINP2, UPP1, DTNB, WBP2, CLPTM1L, MDGA1, RARG, IGSF9B, GNB3, SIGLEC11, SHISA9, NPIPB15,
SPC24, IL19, POLR2E, LOC390937, TNR, ALS2, LOXL2, CEMP1, DNAJC28, CFAP410, PLEKHA6, ATP2B3, PURG, WRN, SCAF1, MNX1, IZUMO2, EIF4EBP3, WDR45, ESYT3, BSPRY, FANCD2OS, RPS29, SHMT2, LRR1,
SERPINF1, ACTR3C, SERGEF, TFEB, CHST13, ANKRD9, SLCO5A1, SULT2B1, CLPS, VWA1, HHIP, EPN3, CISD2, PRKCA, HACE1, LARS1, KIAA0930, TRIM35, PTK2B, KIAA0319, KCNAB3, MRPL12, VN1R2, MYMK, ANXA9,
LUZP2, IL18BP, FDXR, LCNL1, NEIL2, TACC2, HLA-DOA, ISX, IRGM, LRRFIP1, SEPTIN6, NR3C2, FBXL14, SYP, CACTIN, SIGLEC9, COL9A3, ZMYND10, NPAS2, CHRDL1, TP53RK, BIRC7, CXCR6, IFITM10, BEST4,
PRAMEF26, COL2A1, SDR9C7, NGF, TMEM86B, PIGO, HCRTR1, KLHL23, RNF123, FBLN1, SIGLEC16, CEP76, GPAA1, ATP6V0C, CHAMP1, KDELR3, GGT6, PGLYRP1, CACNB1, KIF3B, LCN8, CCL24, ZNF582, HLF, EPS8L3,
TIMP1, LRFN1, VSIG8, SMIM40, CAB39L, EPB41L1, FFAR1, GPR33, GATA1, SLC25A4, PCOLCE, ZNF829, ZNF568, C1QA, MYL10, ABCA2, ATXN7L1, RORC, RGS2, TRPM2, KRIT1, ANKIB1, ZFP36, ABLIM1, HNRNPCL4,
TMEM252, SLC43A2, FIRRM, PGAP3, HES4, WNT10A, EPHB3, DERL3, SLC28A3, PADI6, TTC34, ARL11, CST1, SELENON, THOC5, NTN4, SCYGR4, TUT4, GM2A, ABR, ACER2, AKR1B10, MYBPH, TNNT1, KNSTRN,
MCHR2, GJB6, NUP210, FREM3, CLDN5, RAPSN, RPEL1, TPRG1L, COMMD7, DNASE1L2, SH3GL2, OVCH1, IGFBP2, SLC12A8, PYCR1, NRIP3, RO60, LYG2, ABRA, EIF6, LACRT, CCDC69, CENPX, ELMO1, FAM110D,
HPD, MRFAP1L1, RPL15, SFT2D3, COQ9, CIAPIN1, ELAC2, SIGLEC7, MRPL24, LIMCH1, TM7SF3, ZNF7, TUBB2A, KCNN4, HHAT, INPP5K, OXCT2, CDH4, SCAMP4, CRK, POC1B-GALNT4, DTWD2, USP32, METAP1D, KIF9,
ADM5, DRAP1, FREY1, STRC, VN1R4, SAXO3, AK8, LILRA4, RRP36, SZT2, MED8, CIMIP2B, MSANTD1, ALDH18A1, PLEKHG6, SCYGR10, GPD1, GFRA4, PDE7B, FITM2, CREG1, EPC2, LY96, GFRA3, CXCR1,
LCE2D, ELMO3, ACADVL, QTMAN, NRBP2, CIMAP1B, TULP2, CALHM1, FAN1, RASL10A, SYT12, PHLPP2, ADAMTS13, P2RX2, ARID5A, SCOC, CCR1, DENND2D, TMEM61, KIAA0319L, FAM131C, DENND4A, LRCH2, MKKS, MS4A1,
TMEM181, GRM4, PADI3, THOC3, TBC1D3I, FAM90A11, KRT17, RNPEPL1, WNT6, CCDC186, SPMIP5, ACSM2B, YPEL4, CAMKK1, COL26A1, TRIM22, PIK3R5, KCNS1, CAPN9, PRIMA1, CTSG, SYCP3, ATP6V1E1, GLYAT, GALNT8,
NFILZ, CNTNAP1, TKTL2, AVPR2, DMRTC1, TMEM123, TUBGCP2, DSTYK, SRRM5, NFYA, DENND4B, FAM53B, DPF2, FAM193B, FEM1C, FAM76A, MRGBP, RNF216, TMEM250, IGFBP4, CCT6B, EIF4E3, WIPF1, SPATA4, HNRNPM,
PCIF1, TBC1D10B, MYL11, PNMA6A, NAIF1, SLC25A25, ALOX5, NGFR, NAA25, KL, ANKRD63, INTS15, ACE, NR1D1, WDR43, CPNE8, SS18L2, CD47, TBC1D4, EXTL1, IKZF1, METTL27, N4BP2L1, ARL6IP6, PIEZO2,
ZNF146, ITGA5, NDRG3, RBFA, GORASP1, XKR5, SYT7, TMEM150C, PSMD6, TTC19, TOMM20, FAM131A, FSTL4, FUOM, HOXD8, HELLS, AP1M1, MUC5AC, CACNA2D3, CDR2L, VWCE, RXRB, ADISSP, CPNE7, KMT5B,
IGSF22, IRF2BP1, B4GALT6, CEP104, POLA2, PDE1C, RPL26, RHOXF2B, COA8, FASN, RIMS2, ACTA1, PITPNM2, TRMT61B, DLL3, SPACA4, KATNAL2, AXDND1, ERO1B, SH3KBP1, UBAC2, ZFTRAF1, UNC79, BTBD7, LYSET,
HSF4, NEURL3, DENND2C, NAE1, UCN, POGLUT3, KIF3A, TRPT1, DCHS1, RNF175, ADAMTSL4-AS2, SLC2A4RG, RSRC1, ZNF428, MRPS6, EGR1, SDC1, PIM3, FKBP11, CXCL1, COA7, PHYKPL, GALK1, CTNND2, TNFRSF4,
MAGOHB, OTOF, ZNF416, AXIN1, SPRYD7, ZNF83, CNTNAP3, SLC9A2, COL23A1, TENM4, SMURF2, RSAD1, KCNJ18, UAP1L1, HES2, ZBTB16, SCEL, PHGDH, BCL9L, TRMT112, DNAJB9, THAP5, ACOT9, MSMP, BRD3OS,
RPAP3, RASGRP1, HSP90AA1, EXOC3L4, HUWE1, ZNF503, RRS1, PPP4R3A, HS1BP3, CCDC175, NKPD1, SYT2, SLC2A6, SEPHS2, PCSK4, VEGFB, PICALM, EEF2K, MZT2A, RAD51, CASP6, CPLANE2, AQP5, FAM81A, ULBP3,
PPME1, DAG1, CLDN6, NPTXR, RNASEH2A, FBXO5, SCX, FSTL1, TEX54, EXOSC6, TOX4, JMJD1C, METRN, SLC15A1, FSD1, LDLR, SLC4A11, CNOT6, TMEM203, NDOR1, REEP6, ARPIN-AP3S2, ARHGAP12, ANK1, FGFR1,
TRAPPC10, DPP6, ACAD9, LXN, OXT, SLC38A10, MAGED4, MOB3B, SUPT20H, TRAPPC5, WNT7A, PPY, ECE1, CCPG1, RUFY2, ARHGEF11, ZNF341, ANKRD16, PPP4R1, HTR6, SLC6A18, EXOC3L1, SH2B1, RHBDD1, APCDD1L,
HACD3, PIP5K1A, SLC17A9, JAG1, PANX3, ARHGAP45, ALPK3, BACE1, GREP1, GPBP1, RWDD1, IL27RA, AMOTL2, ZDHHC21, ATP5F1D, ZFP90, ALG2, SEC61B, CAVIN1, PABPC1L, COX8C, EPHA8, ANKRD40, BCCIP, RALY,
MECR, BMP2, PRKAG1, ZIK1, GFOD2, ENTPD8, PWP2, PDCD5, PRR15, CCNE2, TSEN34, SLC35D2, LGALS3, KRTAP10-12, EHD3, CAPN14, MLKL, VOPP1, GRIN2A, GABARAPL2, RALGAPA1, WRAP73, MAOB, UBA2, FOXO6,
PTER, CELA3B, RP9, ATOH7, GPR20, BBS9, CNBD2, BEX2, KLHL21, LARP1, ATP4A, TSNAXIP1, PARD3, GFM2, MXRA7, CTXN1, NSA2, KLHL42, MICAL3, SERPINA1, VSTM4, ZNHIT6, PNMA5, NAA20, SETD2,
CHD1, MMP21, EXOC3L2, ANPEP, WDR82, CCNQ, GLIS1, ZNF415, SPRED3, EGR2, RPN1, KCNA1, ZFYVE19, SMARCD2, ANKRD2, CCDC158, DUSP6, PDCD7, RADIL, SLC3A1, CTSZ, AREG, THAP12, GVQW3, INO80,
TTLL12, CCDC24, COL12A1, DSE, ATP2A1, TFCP2, NOP2, CRIP2, VGF, APP, AIG1, SERPING1, MAP3K14, FBN3, CPSF3, IGFBP7, SFMBT2, P3H1, CDK4, PTCH2, NDUFB7, NRIP2, SMCHD1, INPP5B, SLC17A7,
MATN3, FAM163B, TET3, NPFFR1, TSPAN4, EFHD2, TUFM, COL1A1, NT5C3B, CD7, LTBP3, CCL19, TMIE, UNC5A, KCNMA1, PUS7, GUCA2B, TMBIM1, WEE2, PKNOX1, ONECUT2, OTUD1, PTGDR2, TMDD1, TCEAL8

Link: https://ncbi.nlm.nih.gov/gene/6938
